Transcription factor: ZNF426 (zinc finger protein 426)
Species: Homo sapiens
Database: ChEA3 tissue library, prostate
Content: genes co-expressed with the factor in samples of this tissue

Co-expressed genes (300):
ZNF506, ZNF431, ZFP14, ZNF382, ZNF347, LRRC57, RPS6KA5, ZNF850, SCAI, ZNF470, ZNF268, ZNF557, MTO1, PCDHA4, GPALPP1, FAM227A, TEX9, ZNF793, ALG11, CA5A, SLC35E3, ZNF383, ZNF101, MIPOL1, SLC60A2,
RP11-307A17.2, SMAD2, SFT2D2, ZNF283, ZNF264, CACNA1A, ZNF844, ZNF665, MCF2L2, ZNF8, ZNF568, ZNF493, C4orf36, NIBAN3, ZBTB25, SAG, ZNF611, RPAP2, ZNF519, ZNF713, BLOC1S6, KIR3DX1, TMEM192, HELB, WHAMMP2,
ORC4, ZNF829, ZNF562, KPNA5, CYB5R5, OLA1P3, CCDC122, ZNF445, UGGT2, ABRAXAS1, FBXL20, ZNF546, TOGARAM2, ZNF527, WHAMMP3, ZNF670-ZNF695, IRGQ, TMEM45A, ZNF891, GABPB2, WDPCP, ASB3, CRYBB2P1, C5AR2, ZNF674,
KYNU, FRK, ZNF667, CDKL5, ZNF675, TCAF2, TAF8, CLN5, FAM241A, FAM221A, CTD-2245F17.3, C8orf34, ZNF766, SULT1B1, ZNF280D, HTN1, SLC27A5, ZNF26, TMEM182, NOPCHAP1, CCDC30, ZNF333, FAM228B, RP5-1000K24.2, SLC4A8,
KLRD1, AGO3, ZC3H11D, KIAA1328, ZNF549, INTU, PLEKHA5, ZNF483, TSPAN10, AL023806.1, ZDHHC15, ODF2L, DNAL1, DPY19L2P2, CFAP54, TRIM72, CCDC125, TBCK, ZNF554, TBC1D8B, EYS, ASTN2, ATP9B, SPEF2, HYKK,
ATP10B, ZNF200, TTC7B, ZBTB8A, RP11-153M7.3, ZNF440, NANOG, FSIP2, AP4S1, RP11-10O17.1, WTIP, ZNF529, ZNF234, ZBTB8B, C12orf76, SSTR2, C4BPB, MTRFR, CACNG8, TOR1AIP2, SLFN12L, ZNF85, ABCA9, MORC4, ZSCAN30,
CAPS2, OPHN1, CTCFL, PAAF1, ASPA, ABCC9, MBD5, PDE6A, DLEU1, DISP2, ZNF429, FGF13, TPH2, KLHL33, ZNF471, ZNF320, CYSLTR1, KCNE4, ZNF430, HLA-DQA1, NEDD4, ATP6V0A2, HINFP, TRMT9B, ZKSCAN3,
POU5F2, KIF6, WDR31, ZNF556, RABGAP1L, SHC4, GSG1, EFCAB11, RP11-455G16.1, ANKS4B, LCLAT1, KIAA2012, TSLIG3C, HERC2P5, KCNV1, HERC2P8, ADAMTSL3, CCDC144A, HOOK3, PUS7L, SLC9A4, TCTN1, THAP6, SLC14A2, KLF8,
ZNF37BP, ZNF570, ZNF37A, IKZF3, NPAP1, C2orf81, ITK, PTGES3L, RP11-286N22.8, EFCAB6, GADL1, ZNF70, TFPI, GPR155, P2RX5-TAX1BP3, ZNF124, FCAR, ZNF225, GPR82, KLHL6, GLIPR1L2, ZNF788P, KRABD5, B4GALNT2, LRCH3,
ZNF774, FAM47E, MAB21L3, DRC8, XKR4, REL, EXOSC6, IYD, STK33, SPATA6L, PGBD4, CYB5R4, ZNF141, CHST12, ACBD7, RPP14, GYG2P1, ACOT11, TYW5, CTD-2554C21.2, SBF2, SRD5A1, RP11-111M22.2, PARP15, ERVW-1,
OR7E94P, CA5B, TET2, ATXN3, PEX26, TMEM212, TMEM116, ZNF708, DCDC1, EFHC1, FTO, TCEANC2, SHISA9, CNKSR3, GTF2IRD2, RNF125, ZNF233, TCF23, METTL8, COL28A1, MAPKAPK5, CEP112, RILPL2, MGAT4C, APOL4,
PPP5D1P, INO80C, DMAC2L, ATAD2B, IFT81, SLC7A14, XKR9, TMEM266, SSBP2, PGM5P2, RNFT2, PCBD2, ZNF548, MYLK3, ADAM32, USP8, ZNF490, RP11-308D16.2, TLCD2, MAGI2, CEP43, ZNF43, DDHD1, ICA1L, EPPIN
